Gene set: PMC3664578-pone.0064868.s002.xlsx-Fig1-Table1-Genes Up-Regulated By CD40L IL4 D7 V Resting B Cells P 0 01 FC 1 5 N 1394
Species: Homo sapiens
Database: Enrichr library Rummagene signatures
Study: PMC3664578
Set type: gene sets mined from supplementary tables of open-access papers
Resource: https://rummagene.com/

Labelled up (1397):
A2M AAAS AACS AAMP AARS1 AARSD1 ABCC5 ABCF2 ABCF2-H2BK1 ABHD4 ABHD6 ABI3 ACAA2 ACAD10 ACAD8 ACAD9 ACADVL ACAP1 ACAT2 ACBD4 ACIN1 ACLY ACO1 ACO2 ACOT13
ACP2 ACP5 ACP6 ACSL5 ACSS2 ACTA2 ACTG1 ACTL6A ACTN1 ACTN4 ACTR1A ACVR1 ADA ADAP2 ADARB1 ADCK1 ADCY7 ADGRG5 ADIPOR2 ADSL AGAP2 AGFG2 AGMAT AGPAT3 AHRR
AHSA1 AICDA AIFM1 AIG1 AIMP2 AK2 AKAP1 AKIP1 ALAD ALAS1 ALDH18A1 ALDH1B1 ALDH6A1 ALDOA ALDOC ALG1 ALG1L2 ALG3 ALKBH2 ALKBH3 ALKBH6 ALOX5AP AMOT ANAPC5 ANGEL1
ANKRD16 ANKZF1 ANXA5 ANXA6 AP1B1 AP1G2 AP1M1 AP1S1 AP2A2 AP2M1 AP3D1 APEH APEX1 APEX2 APIP APMAP APOBEC3B APOBEC3D APOBEC3F APOBEC3G APOBEC3H APOL1 APOL2 APOL6 AQP9
ARAP1 ARF3 ARHGAP22 ARHGAP30 ARHGAP9 ARHGEF2 ARMC6 ARPC1B ARPC5 ARRDC1 ARV1 ASF1B ATF1 ATF7 ATIC ATOX1 ATP13A1 ATP5MK ATP6AP1 ATP6V0E1 ATPSCKMT ATXN1 AUH AURKA AURKB
B3GNT5 B4GALT3 BABAM1 BABAM2 BATF BCAP31 BCAR3 BCAT2 BCKDHB BCKDK BCL2L1 BCL2L13 BCORL1 BCS1L BDH1 BIRC5 BLMH BLNK BMF BNIP3 BPHL BPNT1 BRI3BP BRK1 BSG
BST2 BTBD6 BTN2A1 BTN2A2 BTN2A3P CABIN1 CACNB1 CAD CALM3 CAMK1 CAMKK2 CAP1 CAPG CAPN1 CAPZB CARS1 CASP2 CAT CBR1 CCDC126 CCDC127 CCDC142 CCDC69 CCDC97 CCL2
CCL22 CCM2 CCNA2 CCNB1 CCNB2 CCNE1 CCNF CCR1 CCR2 CCR4 CCT3 CCT6A CCT7 CD151 CD19 CD2 CD22 CD226 CD24 CD27 CD33 CD3D CD3E CD3G CD4
CD40 CD40LG CD5 CD53 CD59 CD63 CD72 CD79B CD84 CD8A CDC20 CDC25A CDC45 CDCA3 CDCA5 CDCA8 CDIN1 CDIPT CDK10 CDK2 CDK4 CDK5 CDKN3 CDPF1 CENPI
CENPO CEP68 CEP85 CERS2 CETN3 CFAP298 CFL1 CHAF1B CHCHD1 CHDH CHI3L1 CHMP5 CHRNA6 CHTF8 CHURC1-FNTB CIITA CINP CISH CKLF CLCN4 CLCN5 CLCN6 CLIC1 CLIP2 CLK2
CLN6 CLNK CLPP CLSTN1 CLTA CMTR1 CNDP2 CNOT3 CNR2 CNTROB COA3 COASY COG4 COG7 COG8 COMMD3 COMT COPG1 COPS6 COPS7A COPS7B COPZ1 COQ9 CORO1A COX15
COX7A2L COX8A COXFA4 CPNE1 CPOX CPSF4 CPT1A CPT2 CRTAP CSF1 CSK CSNK1G1 CSNK2B CSRP1 CST7 CSTB CSTF2 CSTPP1 CTNNA1 CTNNBL1 CTNS CTSA CTSB CTSC CTSH
CTSZ CXXC1 CYB561A3 CYB5A CYB5B CYB5D2 CYB5R1 CYBC1 CYC1 CYFIP1 CYFIP2 DAD1 DAGLB DAPK1 DARS2 DAXX DBI DCAF11 DCAF12 DCAF7 DCAKD DCLRE1B DCP1B DCPS DCSTAMP
DCTN1 DCTN2 DCTN3 DCTPP1 DCXR DDB1 DDB2 DDX23 DDX56 DECR1 DENND2D DEPDC1B DERPC DFFA DGCR8 DGLUCY DGUOK DHCR24 DHCR7 DHDDS DHPS DHRS1 DHTKD1 DHX16 DHX58
DMAC1 DNAJA3 DNAJB6 DNAJC11 DNAJC9 DNASE1 DNMT1 DNMT3A DNTTIP1 DOK1 DOK3 DONSON DPAGT1 DPF2 DPP3 DPY30 DPYSL2 DRC4 DSCC1 DTD2 DTL DUS2 DUSP6 DUSP7 DYNLRB1
E2F7 EAF2 EBNA1BP2 EBP ECH1 ECHS1 EDC3 EEF1AKMT1 EGR2 EGR3 EHD3 EHD4 EIF2B2 EIF2D EIF3I EIF6 EIPR1 ELAC2 ELAVL1 ELF4 ELL3 ELOVL1 ELP6 EMC1 ENO1
ENO2 EPHB1 EPS15L1 ERAL1 ERCC2 ERG28 ERI3 ERLIN1 ESPL1 ESYT1 ETFA ETHE1 EVI2A EVL EXOC3 EXOC7 EXOSC1 EXOSC5 EXTL3 FADS1 FADS2 FAM216A FAM219B FAM50A FAM50B
FAM78A FANCA FANCC FARS2 FARSA FASN FBXO10 FBXO6 FCER2 FCMR FCRL3 FCRL5 FCRLA FDFT1 FDPS FEN1 FERMT3 FGD2 FGL2 FH FHIT FICD FKBP1A FKBP1C FKBP4
FLII FLOT1 FLT1 FMNL3 FN3KRP FNTB FOXM1 FPR2 FPR3 FSCN1 FTSJ1 FTSJ3 FUT7 FXR2 G6PD GALM GALNT2 GALT GANAB GART GATB GATD3 GBA1 GBA2 GBF1
GBGT1 GCNT1 GCSAM GDI1 GEMIN6 GEMIN7 GET3 GFOD2 GFUS GHDC GINS1 GINS2 GINS3 GLB1 GLE1 GLIPR2 GLMP GLT8D1 GM2A GMDS GMPPA GMPR2 GNAI2 GNG8 GNL3L
GNS GORASP1 GOT1 GOT2 GPI GPNMB GPR55 GPX4 GRAMD1B GRAMD4 GRAP2 GRHPR GRINA GRN GSS GSTM4 GSTO1 GSTP1 GSTT4 GTF2H5 GTPBP2 GTSE1 GTSF1 GYPA GYPB
GYPE GYS1 GZMB GZMH H1-1 H1-5 H2AC21 H2AC4 H2AC8 H2BC13 H3C13 H3C14 H3C15 HADH HAPLN3 HAUS4 HAVCR2 HAX1 HCLS1 HCST HDAC1 HDAC3 HDAC8 HDDC2 HDDC3
HDHD2 HDHD5 HDLBP HEATR5A HECTD3 HEMK1 HEXA HIF1AN HILPDA HINFP HINT2 HIVEP3 HJURP HK1 HLA-DMA HLA-DMB HLA-DOA HLA-DOB HM13 HMBS HMGCL HMOX2 HNRNPAB HOMER2 HPF1
HS3ST1 HSD17B10 HSPA8 HTATIP2 HTT HVCN1 HYOU1 IDH1 IDH2 IDH3G IER3IP1 IFI30 IFI35 IFT46 IGF2R IGFLR1 IGSF6 IKBKB IKBKE IKZF1 IL10RB IL12RB1 IL17RB IL18BP IL1RN
IL21R IL27RA IL2RB IL2RG IL4R ILK IMPDH2 INCENP ING4 INPP1 INPP5B INTS3 INTS9 IPO13 IRF2 IRF3 IRF5 IRF9 ITFG1 ITGAL ITPA IVD JAK3 JAML JPT1
KCNAB2 KDELR1 KDELR2 KEAP1 KIAA0319L KIAA0930 KIF20A KIF2C KIF4A KIF4B KLHDC3 KRI1 KXD1 L3HYPDH L3MBTL2 LAMP3 LASP1 LAT LAT2 LBH LBP LCK LCP2 LDLR LETMD1
LGALS3BP LIF LILRA1 LILRA2 LILRA3 LILRA4 LILRA6 LILRB1 LILRB2 LILRB5 LIMD1 LIN37 LIPA LIX1L LMAN2 LMAN2L LPCAT3 LPIN1 LPXN LRP8 LRRC41 LRRK1 LSM10 LSM4 LSS
LTA LY96 LZTR1 M6PR MAD2L1 MAEA MAL MAOA MAP2K1 MAP2K5 MAP4K1 MAPKAPK3 MAT2A MAVS MBOAT1 MBOAT7 MCM10 MCM2 MCM3 MCM4 MCM5 MCM7 MDH2 MEA1 MECR
MED11 MED20 MED24 MED8 MELTF METTL13 METTL17 METTL2A METTL2B METTL3 METTL6 METTL8 MFHAS1 MFNG MFSD1 MGAT1 MGLL MGST3 MICAL2 MID1IP1 MIF4GD MINDY1 MINPP1 MKS1 MLEC
MLX MMAB MMACHC MMP12 MMS19 MOSMO MOV10 MPDU1 MPI MPP1 MPV17 MPZL1 MR1 MREG MRM1 MRM2 MRPL16 MRPL18 MRPL2 MRPL24 MRPL28 MRPL35 MRPL37 MRPL41 MRPL46
MRPL51 MRPL57 MRPL58 MRPS16 MRPS18B MRPS23 MRPS27 MRPS34 MRPS6 MRTO4 MSH5 MSRB1 MTCH2 MTERF1 MTFMT MTFR1L MTG2 MTHFD1 MTHFD2 MTHFR MTHFS MTHFSD MTX2 MUS81 MVK
MVP MX1 MX2 MYB MYBL2 MYL12A MYL12B MYL6 MYO18A MYOF MZB1 NAA10 NAA40 NABP2 NADSYN1 NAGA NAGK NAPA NAT10 NAT9 NAXE NCAPD2 NCAPD3 NCAPH NCDN
NCEH1 NCF2 NCF4 NDRG3 NDUFA2 NDUFA8 NDUFAB1 NDUFAF1 NDUFB10 NDUFB5 NDUFC2 NDUFC2-KCTD14 NDUFS2 NDUFV1 NECAP2 NEDD8 NEDD9 NEK2 NEK6 NEK8 NEK9 NELFCD NETO1 NFATC2IP NFS1
NFYB NFYC NHERF1 NIF3L1 NIPAL3 NIPSNAP1 NIT1 NME1 NMT1 NOC2L NOD1 NOP10 NPC2 NQO2 NREP NSDHL NSMCE1 NSUN4 NSUN5 NSUN5P2 NT5DC2 NTAQ1 NTPCR NUBP1 NUDT12
NUDT2 NUP210 NUP62 NUP93 OAS1 OAS2 OAZ1 ODF2 OGDH OGG1 ORC6 ORMDL2 ORMDL3 OS9 OSGEP P3H1 P4HA2 PA2G4 PAFAH2 PAGR1 PAK1 PALLD PARP1 PBX3 PCBP1
PCCB PCED1B PCK2 PCLAF PCYOX1L PDCD11 PDCD1LG2 PDE6D PDIA4 PDK2 PDP2 PEPD PEX11B PEX19 PFAS PFDN6 PFKFB4 PFKM PFKP PFN1 PGAP2 PGD PGK1 PGM1 PGPEP1
PGS1 PHAF1 PHB1 PHF19 PHF23 PHGDH PHYKPL PIGM PIGU PIK3C2B PIP4K2B PIP4K2C PKM PLCG1 PLK1 PLOD1 PML PNP PNPO POC1A POFUT1 POLA2 POLDIP2 POLE POLE2
POLH POLL POLR2E POLR2G POLR2H POLR3A POLR3GL POLR3H POLR3K POP1 POP7 POU2AF1 PPARG PPIL1 PPIL2 PPM1G PPME1 PPP1CA PPP1R10 PPP1R3E PPP1R7 PPP2CB PPP2R5D PPP5C PPP6R1
PPT1 PRCP PRDX1 PRDX3 PREB PREP PRIM1 PRKAG1 PRKCA PRMT1 PRMT2 PRMT5 PRMT7 PRPF19 PRPSAP1 PRR13 PRR5L PRXL2A PSAT1 PSD4 PSEN2 PSMB3 PSMB4 PSMB5 PSMB8
PSMB9 PSMC5 PSMD2 PSMD8 PSME1 PSMG1 PTBP1 PTGER2 PTGES3L-AARSD1 PTGIR PTPA PTPN6 PTPN9 PTRH2 PTTG1 PTTG1IP PTTG2 PTTG3P PUDP PVRIG PXMP2 PYCR2 PYGB PYGO2 QSOX1
RAB1B RAB1C RAB29 RAB35 RAB39B RAB4B RAB5B RABL2A RABL2B RAC2 RACGAP1 RAD51 RAD54L RASAL3 RBM47 RCC1 RCC2 RDH11 REEP4 REEP5 RENBP RER1 RETSAT RFC2 RFC5
RFT1 RFTN1 RFX5 RGS9 RHOBTB2 RIC8A RIPK3 RITA1 RMI1 RMI2 RMND5B RNASEH2A RNF121 RNF144A RNF167 RNF185 RNF31 RNPEP RPA2 RPN1 RPS6KA1 RPS6KA2 RPUSD3 RRAGD RRBP1
RRM2 RRP36 RTL8A RTL8B RTL8C RTP4 RUVBL1 RUVBL2 RWDD2B SAE1 SAMM50 SCAMP3 SCARB1 SCD SCIMP SCLY SCPEP1 SDF2 SDHAF2 SDHAF3 SDHC SDR42E1 SEC23B SEC24C SEC61A1
SELPLG SEMA4A SEPHS2 SEPTIN1 SERINC3 SERPINB6 SERPINI1 SFXN2 SFXN3 SH2D3C SH3BGRL3 SHKBP1 SHMT1 SHMT2 SHPK SIGLEC10 SIGLEC11 SIGLEC16 SIGLEC6 SIGMAR1 SIL1 SIRAL1 SIRPA SIRPB1 SIRPG
SIT1 SKA1 SKA3 SLA SLAMF1 SLAMF6 SLC12A4 SLC15A3 SLC16A13 SLC1A4 SLC1A5 SLC25A1 SLC25A11 SLC25A17 SLC25A19 SLC25A20 SLC25A44 SLC25A45 SLC26A6 SLC27A4 SLC29A1 SLC29A2 SLC2A12 SLC31A1 SLC35A4
SLC35B4 SLC35C1 SLC35D4 SLC35E2A SLC35E2B SLC36A1 SLC37A3 SLC37A4 SLC38A5 SLC39A1 SLC39A11 SLC39A14 SLC39A7 SLC39A8 SLC41A1 SLC43A3 SLC47A1 SLC47A2 SLC4A8 SLC50A1 SLC7A6 SLC7A8 SLIRP SMARCA4 SMARCAL1
SMG9 SMIM7 SMYD4 SNAPIN SND1 SNRNP25 SNRPD3 SNUPN SNX1 SNX20 SNX29 SNX29P2 SNX8 SOCS1 SPCS1 SPG21 SPINT2 SPN SPP1 SPRED1 SPRYD3 SQOR SREBF2 SRI SRM
SSBP2 SSRP1 ST3GAL1 STAT2 STAT5A STAT5B STAT6 STIP1 STMN1 STOML2 STRADA STT3A STXBP2 STYXL1 SUCLG1 SUCNR1 SUMF2 SUOX SUPT4H1 SYNE3 SYNJ2 SYPL1 SYT11 SYT17 TACC3
TADA2A TADA3 TAF6L TALDO1 TANGO2 TAP1 TAP2 TAPBPL TARS2 TAS2R19 TAS2R20 TAS2R30 TAS2R31 TAS2R33 TAS2R36 TAS2R43 TAS2R45 TAS2R46 TAS2R50 TBC1D10A TBC1D13 TBC1D2B TBCB TBCD TBCE
TBX19 TCEANC2 TCF19 TCHP TCL1A TCTA TCTN3 TECR TEP1 TERF2 TESPA1 TEX261 TFDP1 TFDP3 TFPI2 THOC5 THOC6 THTPA TIAM1 TIMELESS TIMM13 TIMM50 TIMMDC1 TIPE2 TKT
TLN1 TM7SF3 TMED6 TMEM102 TMEM106C TMEM109 TMEM138 TMEM140 TMEM14A TMEM14B TMEM14C TMEM14DP TMEM14EP TMEM165 TMEM185A TMEM186 TMEM216 TMEM254 TMEM258 TMEM268 TMEM39B TMEM43 TMEM69 TMEM71 TMEM97
TNFAIP1 TNFRSF14 TNFRSF17 TNFRSF1B TNFRSF9 TNFSF10 TNFSF4 TNPO2 TOLLIP TOP3A TOR1A TOR1B TP53 TP53RK TPCN1 TPGS2 TPP1 TPX2 TRADD TRAF1 TRAF3IP3 TRAFD1 TRAP1 TRAPPC1 TRAPPC12
TRAPPC2 TRAPPC3 TREML2 TRIM21 TRIM25 TRIM27 TRIM32 TRIM68 TRIP10 TRIP13 TRIT1 TRPV2 TRUB1 TRUB2 TSEN15 TSPAN31 TSPAN33 TTC39C TTC9C TTI2 TTLL12 TTLL4 TTPAL TUBA1C TUBA3C
TUBA3D TUBA4A TUBB TUBG1 TUBG2 TWF2 TXLNA TYMS UBA1 UBA7 UBE2L6 UBE2T UBE2Z UBE3B UBL7 UCK2 UHRF1 UNC45A UNG UQCC1 UQCC2 UQCR10 UQCR11 UQCRC1 UROD
UROS USE1 USP21 USP5 VAMP8 VAV1 VCL VDR VIPAS39 VKORC1L1 VMP1 VPS35L VPS52 VPS72 VRK3 WAS WBP1L WDFY4 WDR1 WDR46 WDR54 WDR6 WDR77 WDR91 WSB2
XBP1 XPO6 YARS1 YIF1A YIF1B ZBTB8A ZC3HAV1L ZCCHC17 ZDHHC16 ZFP64 ZFYVE21 ZFYVE26 ZMAT3 ZMYM3 ZNF174 ZNF2 ZNF431 ZNF691 ZNF692 ZNF786 ZSCAN30 ZWINT
